# prolonged

Organism: Homo sapiens
Source: Harmonizome dataset GeneRIF Biological Term Annotations
Set type: biological term
Association: gene-biological term associations from literature-supported statements describing functions of genes
Measurement: association by literature curation

Genes (378):
C5, EGFR, CCND1, JUN, STAT3, MIR192, ABCA3, STAT1, ADRA1B, CCNB1, BCL2, FCN1, F2R, SLC10A2, SPTAN1, TGFB1, GLP1R, PADI2, MIR17, F7, IDH1, RANBP9, IDO1, TH, CYBA,
PAK1, PDGFRA, PIK3CA, PPP5C, MIR133A1, S100A12, KCNJ2, EXOSC3, BTG2, BCL10, MIR134, AHR, PPM1D, HIF1A, GNAQ, CRYAB, BTRC, TNFRSF10A, ATP1A2, IAPP, PDCD1, CEBPA, F12, ACE2, EGR1,
CAV1, TNFRSF8, HSPA9, LTA, BGLAP, BIK, BRAP, SDC1, MFGE8, MAPT, NOTCH3, BRAF, REN, ITGAM, ADORA2B, VWF, IL32, IRS1, PRKAB1, BCL2A1, FCER1A, RHOA, SLC16A2, ESR1, GH1,
CCN4, PPL, RELA, PER1, ATP4B, ITGB2, LEPQTL1, CASP3, DUSP9, RAF1, BAK1, EMP1, PLIN2, TNNT2, HAX1, MTOR, CXCL10, APOA1, DEFB103B, GP1BA, HLA-B, SPRR3, CCR5, CLOCK, CDA,
IRAK1, CD40LG, MC2R, VEGFA, GFI1, ADRB3, PRKCZ, CDKN1A, MLANA, IL2, ICAM1, SLC29A1, TXN, CYP1A2, CD276, RXFP1, NAMPT, CDKN1B, SERPINE1, KCNQ1, SERPINA4, CHEK1, SOCS1, STT3B, GYG1,
TNFSF11, PRL, HRH2, MAPK3, CSF2, CCNE1, HFE, TFPI, ETS1, FOXO3, FSHB, NQO1, F8, C3, F2RL3, FOXM1, CAMP, RXFP2, FASLG, CACNA1C, STAT4, SPDEF, INS, CD40, RLN2,
PIK3CG, EIF2A, RPS14, ARRB2, GSTP1, MAPK1, RRM1, PTH1R, PTPRE, FOS, SEMA3G, LEPR, ENTPD1, ITGA2, GHRL, MBL2, USP15, KRAS, SYVN1, SLC22A4, GAS6, PRKAA2, XIAP, TXNIP, RBM3,
HRAS, SELPLG, PLG, PTH, NPPB, FADD, MMP9, LIN28B, ARHGAP1, PRKAG2, GNRHR, ROCK1, OTUD6B, AGRN, VIM, FANCD2, NKX2-1, CUL4B, TP73, TLR4, MNS1, WRN, MIR486-1, TRAF2, APP,
BCHE, BRCA1, GCG, CCL21, IL1B, UBB, CXCR4, CFLAR, BRCA2, FCN2, VPS26B, HTR2A, EEF1A2, IDH2, IL6, MIR155, FNDC5, NPM1, APOE, TIMP2, GJA1, HMGB1, TP53, EXO1, BAX,
GLI1, VHL, AKT1, CFTR, ZFP36, NOS3, MAP1LC3A, SLC22A5, YBX1, CYP1A1, HMOX1, TERT, MICU1, GNA11, AR, EEF2, FGF2, CCN1, TIMP1, CD74, UBE2S, APBA1, EPAS1, IRF7, HTT,
BCL2L1, FAS, CGA, ERBB2, IL17A, HGF, TNFRSF10B, LMNA, NOX1, ACE, CD34, OXT, TRPA1, IGF1, KPNB1, CD209, SLC5A2, F2RL1, SUMO1, MAP3K1, MTHFR, SCN1A, COMT, PARP1, IRF4,
VASP, FGF1, SPRR1B, AGRP, RDH8, G6PD, NFE2L2, BMPR2, HSD11B2, EEF2K, TNFRSF11B, CDK1, NRP2, UGT1A1, KCNJ11, MSLN, IL13, HSD11B1, FKBP5, CALCR, MLH1, SLC6A4, MDM2, UBE2Q2, ITGB1,
DEFB4A, BCR, DMPK, ADIPOQ, NEDD1, UBC, C1QA, CTNNB1, PLAT, BNIP3, ADORA2A, ADM, STUB1, CAPN10, CASP8, HMGCR, ZAP70, ABCB1, CRP, IL1RN, TXNDC12, SCEL, CTLA4, TNF, LIPC,
CXADR, PNOC, VPS26A, PRF1, GSK3B, CSF3, PTEN, LCP2, DPYD, CAPNS2, ADAMTS13, ERCC1, DNAJB4, LEP, XBP1, TTR, BCL2L11, SPTB, BMAL1, MERTK, CXCL12, FGF8, IL10, CTNS, MIR146A,
NFKB1, SDC3, CMA1, HNRNPK, TLR2, LCK, IL4, KCNH2, DRD2, GJA5, CSF1, ADRB2, TNNI3, CHRNE, KHDRBS3, SOX11, SOD1, ARG2, CXCL8, XAGE1B, CHAT, NFATC2, ERG, EDN1, ATR,
IGFBP1, HBEGF, MYC
